# ZNF708 (zinc finger protein 708)

Organism: Homo sapiens
Source: ChEA3 tissue library, endocrine glands
Content: genes co-expressed with the factor in samples of this tissue

Co-expressed genes (300):
GUSBP2, ESCO1, CTD-2245F17.3, RP11-10O17.1, MLANA, AFG2A, ZNF100, C17orf75, CNDP1, ZNF519, ZNF470, DNAAF1, CNKSR3, CROCCP3, IAPP, GDPGP1, SNX31, DMGDH, MYLK3, AFMID, SCAI, AC110926.4, STMND1, DPY19L2P2, RNFT2,
L1TD1, MYOZ3, ZBTB8A, ZFP42, CHAF1B, C2orf81, ADAM29, TMEM154, RP11-38O23.4, PPHLN1, LY9, STMP1, IGHVII-20-3, ZNF234, C9orf85, SCAND2P, POM121L7P, SLC7A14, CSMD3, ZNF669, FCRL2, RP3-449O17.1, RPL23P11, RP13-93L13.2, CFAP74,
IMMP1L, ZNF557, ADD2, TTPAL, ZNF26, GTF2IP11, CTC-454I21.3, CHST12, RP11-571F15.3, SMIM8, HUNK, RASSF6, SLC3A1, SCRG1, LRRC57, MRPS17P1, NANOG, ZNF383, KLHL7, SYTL4, RBM28, TMEM67, CACNA1A, AMDHD1, FYB2,
CRLF2, AC006386.1, AC012005.1, ZNF345, IKZF3, ZNF585A, DYDC1, CCDC167, FAM221A, MTND6P22, AC063976.7, YAF2, CA5A, KLHL30, ZNF101, ALG14, AC073065.3, ST8SIA1, EPM2A, HSP90AB7P, TNFRSF9, TUBB4AP1, ZNF490, FAXC, TTC28,
AC010886.2, FAM186A, DTWD2, AP1M1, HRG, CEP126, FGF8, SLC30A4, ZNF829, TMEM236, CNOT9, ZNF225, MTCO1P25, SENP5, OPRK1, RPSAP48, POU5F1, FLJ42102, ZNF570, RP11-214O14.1, GAPDHP1, ZNF688, NOX4, ZNG1E, MRE11,
RP11-74M13.4, DNASE1, PHACTR1, ZNF264, POLN, EFCAB3, PER2, RPL7AP30, COMMD4, NR6A1, PLEKHA3, SNX29P2, CTB-167G5.6, RNASE10, OR7D2, MOCS3, ZNF99, NQO2, TYRO3, CEP43, KB-1980E6.2, RDH5, NOG, APOBEC3D, RP11-507M3.1,
GAPDHP58, SLC25A33, ZNF788P, BCLAF3, TRABD2A, RBM22P2, ZBTB8B, PNMA2, ZNF791, RPS26P11, TVP23C, KCNG4, PRAM1, RP11-586D19.1, OPHN1, RPS4XP22, RRN3P3, ZNF121, RP11-270M14.1, KLLN, HMGB1P39, RP11-25I15.1, RILPL2, AB019441.29, RPL7AP8,
VRK3, ANKS1B, SLC5A10, WNT7A, IL5RA, GPLD1, HES2, RP11-339B9.1, A1BG, CCBE1, LETM1, DBF4B, ZNF774, EGFL8, GUSBP3, GPN2, DLX6, RP11-220D10.1, PMCHL2, LSM8, USHBP1, LRTOMT, INO80C, AC145141.1, ST3GAL2,
CES3, HAUS3, OLA1P3, RPS20P22, AP000936.1, DBF4, GFOD1, RPL10AP1, TNFRSF17, FTH1P12, RPL10P1, RP11-444E17.6, CABYR, ETF1P2, MYO15A, NR5A2, PIPOX, PCDHGA10, NIFKP4, TFR2, LRRC69, ZNF562, MTRFR, RP11-484L7.1, MEI1,
C4orf36, HMGN2P7, MYCBPAP, ZNF543, RP1-278E11.3, OSBPL6, NUDCD2, RUNDC1, MTCO1P14, USP9YP3, SENP7, RPS26P3, SYCP3, NDUFV3, ELP6, ZBTB25, SYNJ2BP-COX16, GPM6A, PRLHR, ACVR2B, ANXA13, RRN3P1, AC129778.2, HYCC2, TPTE2P2,
TMEM70, TIAM2, CARMIL1, MTCYBP18, NLRC3, GAPDHP70, RP5-827C21.1, AC083899.1, CTD-2521M24.4, RPS6KL1, RSPH10B, GPR155, TBXA2R, MDS2, KCTD19, RSPH10B2, EML6, NAIF1, SPIRE2, DNMT3A, SUZ12P1, AC138744.2, ASB3, ODCP, KRTAP9-6,
ZNF273, GPATCH2, AC068137.13, SPRYD4, PIGL, POU2AF1, ZNF713, RP11-577N1.2, AC023491.2, SOCS5P4, RASGEF1B, SLC25A45, MMS22L, MAGEB10, MTND4P30, ASB11, NACA4P, FGF4, RP11-142L4.3, MIX23, FGF13, RP5-972B16.2, HDAC4, ATXN3, ZNF284
